Gene list: PPP4R2
Species: Homo sapiens
Database: Harmonizome dataset Pathway Commons Protein-Protein Interactions
Description: protein phosphatase 4, regulatory subunit 2.  (NCBI Entrez Gene Database, 151987)
Link: http://www.ncbi.nlm.nih.gov/gene/151987
Set type: interacting protein
Association: protein-protein associations from low-throughput or high-throughput protein-protein interaction data
Measurement: association by data aggregation

Genes (38):
- AMPD2 (adenosine monophosphate deaminase 2)
- CCDC6 (coiled-coil domain containing 6)
- CCT2 (chaperonin containing TCP1 subunit 2)
- CCT3 (chaperonin containing TCP1 subunit 3)
- CCT4 (chaperonin containing TCP1 subunit 4)
- CCT5 (chaperonin containing TCP1 subunit 5)
- CCT6A (chaperonin containing TCP1 subunit 6A)
- CCT7 (chaperonin containing TCP1 subunit 7)
- CCT8 (chaperonin containing TCP1 subunit 8)
- CLNS1A (chloride nucleotide-sensitive channel 1A)
- DDX20 (DEAD-box helicase 20)
- DHX38 (DEAH-box helicase 38)
- DSTN (destrin, actin depolymerizing factor)
- GEMIN4 (gem nuclear organelle associated protein 4)
- GLYATL3 (glycine-N-acyltransferase like 3)
- IGBP1 (immunoglobulin binding protein 1)
- INPPL1 (inositol polyphosphate phosphatase like 1)
- LRRC47 (leucine rich repeat containing 47)
- NRF1 (nuclear respiratory factor 1)
- NUBP2 (NUBP iron-sulfur cluster assembly factor 2, cytosolic)
- PAAF1 (proteasomal ATPase associated factor 1)
- PLIN3 (perilipin 3)
- PPP2R1A (protein phosphatase 2 scaffold subunit Aalpha)
- PPP2R5D (protein phosphatase 2 regulatory subunit B'delta)
- PPP4C (protein phosphatase 4 catalytic subunit)
- PPP4R1 (protein phosphatase 4 regulatory subunit 1)
- PPP4R3A (protein phosphatase 4 regulatory subunit 3A)
- PPP4R3B (protein phosphatase 4 regulatory subunit 3B)
- PPP4R4 (protein phosphatase 4 regulatory subunit 4)
- PSMA1 (proteasome 20S subunit alpha 1)
- SF3A1 (splicing factor 3a subunit 1)
- SRRM2 (serine/arginine repetitive matrix 2)
- TCP1 (t-complex 1)
- TIPRL (TOR signaling pathway regulator)
- TPM1 (tropomyosin 1)
- TRA2B (transformer 2 beta homolog)
- UBC (ubiquitin C)
- VASP (vasodilator stimulated phosphoprotein)
